# maintenance of translational fidelity

Organism: Drosophila melanogaster
Source: Gene Ontology annotations
Aspect: biological process
Evidence codes: IBA biological aspect of ancestor; NAS non-traceable author statement

Suppression of the occurrence of translational errors, such as codon-anticodon mis-paring, during the process of translation of a protein using an mRNA template.

Genes annotated directly (5):
- Tcs3 (Threonyl-carbamoyl synthesis 3): involved in, NAS PMID:34614169
- CG6550 (uncharacterized protein): involved in, IBA
- Tcs5 (Threonyl-carbamoyl synthesis 5): involved in, NAS PMID:34614169
- Tcs6 (Threonyl-carbamoyl synthesis 6): involved in, NAS PMID:34614169
- RpS12 (Ribosomal protein S12): involved in, IBA

Complexes and other annotated entities (1):
- KEOPS tRNA N6-adenosine threonylcarbamoyltransferase complex: involved in, NAS PMID:34614169

Identifier: GO:1990145
Parent terms: is a macromolecule biosynthetic process; part of translation
